Skin Neoplasms
Homo sapiens, Enrichr library PhenGenI Association 2021

Set type: genes mapped to variants associated with a trait
Resource: https://www.ncbi.nlm.nih.gov/gap/phegeni

Genes (29):
- ADAMTS14 (ADAM metallopeptidase with thrombospondin type 1 motif 14)
- AHR (aryl hydrocarbon receptor)
- ARPC3P5 (actin related protein 2/3 complex subunit 3 pseudogene 5)
- BRIP1 (BRCA1 interacting DNA helicase 1)
- BUD13 (BUD13 spliceosome associated protein)
- CSMD1 (CUB and Sushi multiple domains 1)
- DTNBP1 (dystrobrevin binding protein 1)
- FTH1P5 (ferritin heavy chain 1 pseudogene 5)
- GRXCR1 (glutaredoxin and cysteine rich domain containing 1)
- IRF4 (interferon regulatory factor 4)
- LPP (LIM domain containing preferred translocation partner in lipoma)
- LSM1P1 (LSM1 pseudogene 1)
- LSM3P2 (LSM3 pseudogene 2)
- MC1R (melanocortin 1 receptor)
- MIR492 (microRNA 492)
- MIR548AD (microRNA 548ad)
- NACA2 (nascent polypeptide associated complex subunit alpha 2)
- PRF1 (perforin 1)
- RAD17P1 (RAD17 pseudogene 1)
- RALY (RALY heterogeneous nuclear ribonucleoprotein)
- RPL15P15 (ribosomal protein L15 pseudogene 15)
- RPL31P42 (ribosomal protein L31 pseudogene 42)
- RPS15AP20 (ribosomal protein S15a pseudogene 20)
- RPS2P21 (ribosomal protein S2 pseudogene 21)
- SEC16A (SEC16 homolog A, endoplasmic reticulum export factor)
- SLC25A5P2 (solute carrier family 25 member 5 pseudogene 2)
- SLC45A2 (solute carrier family 45 member 2)
- TRPS1 (transcriptional repressor GATA binding 1)
- TYR (tyrosinase)
